GO term: chemokine-mediated signaling pathway
Species: Macaca mulatta
Database: Gene Ontology annotations
Description: The series of molecular signals initiated by a chemokine binding to its receptor on the surface of a target cell, and ending with the regulation of a downstream cellular process, e.g. transcription.
Identifier: GO:0070098
Synonyms: chemokine-mediated signalling pathway
Parent terms: is a G protein-coupled receptor signaling pathway; is a cytokine-mediated signaling pathway; part of cellular response to chemokine
Child terms with annotated genes: chemokine (C-C motif) ligand 5 signaling pathway (1); chemokine (C-C motif) ligand 19 signaling pathway (2); chemokine (C-C motif) ligand 21 signaling pathway (4); C-C chemokine receptor CCR7 signaling pathway (3); chemokine (C-X-C motif) ligand 12 signaling pathway (5); C-X-C chemokine receptor CXCR4 signaling pathway (4); thrombopoietin-mediated signaling pathway (7)
Aspect: biological process
Evidence codes: IBA biological aspect of ancestor; IEA electronic annotation; ISS sequence or structural similarity

Genes annotated directly (1):
- CCL5 (C-C motif chemokine ligand 5): involved in, IBA; IEA; ISS

Genes annotated directly: involved in, IBA (25):
CCL18, LOC100426537, LOC100430627, CCL22, CCL13, CCL25, CCL1, CCL19, CCL4L1, CCL2, CCL8, TFF2, CCL7, LOC100423131, XCL1, CCL23, CCL16, CCL14, CCL15, LOC114673087, CCL21, LOC100423954, CXCL9, CCL3, CXCL12

Genes annotated directly: involved in, IEA (36):
- ACKR1 (atypical chemokine receptor 1)
- ACKR2 (atypical chemokine receptor 2)
- ACKR3 (atypical chemokine receptor 3)
- ACKR4 (atypical chemokine receptor 4)
- ARRB2 (arrestin beta 2)
- CCR1 (C-C motif chemokine receptor 1)
- CCR10 (C-C motif chemokine receptor 10)
- CCR2 (C-C motif chemokine receptor 2)
- CCR3 (C-C motif chemokine receptor 3)
- CCR4 (C-C motif chemokine receptor 4)
- CCR5 (C-C motif chemokine receptor 5)
- CCR6 (C-C motif chemokine receptor 6)
- CCR7 (C-C motif chemokine receptor 7)
- CCR8 (C-C motif chemokine receptor 8)
- CCR9 (C-C motif chemokine receptor 9)
- CCRL2 (C-C motif chemokine receptor like 2)
- CX3CR1 (C-X3-C motif chemokine receptor 1)
- CXCL11 (C-X-C motif chemokine ligand 11)
- CXCL13 (C-X-C motif chemokine ligand 13)
- CXCL17 (C-X-C motif chemokine ligand 17)
- CXCR1 (C-X-C motif chemokine receptor 1)
- CXCR2 (C-X-C motif chemokine receptor 2)
- CXCR3 (C-X-C motif chemokine receptor 3)
- CXCR4 (C-X-C motif chemokine receptor 4)
- CXCR5 (C-X-C motif chemokine receptor 5)
- CXCR6 (C-X-C motif chemokine receptor 6)
- FOXC1 (forkhead box C1)
- GNAI1 (G protein subunit alpha i1)
- GPR25 (G protein-coupled receptor 25)
- GPR35 (G protein-coupled receptor 35)
- GPR75 (G protein-coupled receptor 75)
- MAS1 (MAS1 proto-oncogene, G protein-coupled receptor)
- MRGPRX1 (MAS-related GPR, member X1)
- MRGPRX2 (MAS related GPR family member X2)
- PTK2B (protein tyrosine kinase 2 beta)
- XCR1 (X-C motif chemokine receptor 1)

Genes annotated directly: involved in, IBA; IEA (4):
CCL26 CXCL10 CX3CL1 CCL11

Further genes annotated to more specific terms (13):
RBM15, STAT5A, CDC20, STK39, OXSR1, WBP1L, THPO, LYN, MPL, ENTREP1, JAK2, SH2B3, WNK1
